Gene set: PMC5015085-srep32818-s2.xls-down mRNA-Unnamed 12
Species: Homo sapiens
Database: Enrichr library Rummagene signatures
Study: PMC5015085
Set type: gene sets mined from supplementary tables of open-access papers
Resource: https://rummagene.com/

Labelled down (17):
CXCL1 CXCL2 CXCL3 ENAH FOS FOSB HBA1 HBA2 HMGCS2 HOXC10 HOXC6 HOXC8 KDM5D PFKFB3 PTGS2 RYR3 SELE
